lch5 scolopidial dendritic cap cell
Drosophila melanogaster, Alliance of Genome Resources curated wild-type expression

Dendritic cap cell of an lch5 chordotonal organ in the larva (Halachmi et al., 2016). It is located at the distal end of the scolopidial dendrite and there is one for each of the five scolopidia per lch5 organ (Halachmi et al., 2016).

Identifier: FBbt:00049591
Parent terms: is a scolopidial dendritic cap cell; part of abdominal lateral pentascolopidial chordotonal organ lch5

Genes expressed here (2):
- betaTub60D (beta-Tubulin at 60D): (third instar larval stage, in situ reporter) PMID:31447373
- pinta (prolonged depolarization afterpotential (PDA) is not apparent): (third instar larval stage, in situ reporter) PMID:31447373
